meiotic chromosome separation
Homo sapiens, Gene Ontology annotations

The process in which chromosomes are physically detached from each other during meiosis.

Identifier: GO:0051307
Synonyms: chromosome separation during meiosis; meiotic chromosome resolution
Parent terms: is a chromosome separation; is a meiotic cell cycle process; part of meiotic chromosome segregation
Child terms with annotated genes: male meiosis chromosome separation (1); female meiosis chromosome separation (1)
Aspect: biological process
Evidence codes: IBA biological aspect of ancestor

Genes annotated directly (1):
- ESPL1 (extra spindle pole bodies like 1, separase): involved in, IBA

Further genes annotated to more specific terms (2):
- NCAPH (non-SMC condensin I complex subunit H)
- M1AP (meiosis 1 associated protein)
